Positive Regulation of Myeloid Leukocyte Differentiation (GO:0002763)
Homo sapiens, Enrichr library GO Biological Process 2026

Set type: genes annotated to a Gene Ontology biological process
Resource: http://www.geneontology.org/

Genes (46):
- ACIN1 (apoptotic chromatin condensation inducer 1)
- CALCA (calcitonin related polypeptide alpha)
- CASP8 (caspase 8)
- CCR1 (C-C motif chemokine receptor 1)
- CD4 (CD4 molecule)
- CD74 (CD74 molecule)
- CORO1C (coronin 1C)
- CSF1 (colony stimulating factor 1)
- CTNNBIP1 (catenin beta interacting protein 1)
- DCSTAMP (dendrocyte expressed seven transmembrane protein)
- DLK1 (delta like non-canonical Notch ligand 1)
- EEIG1 (estrogen-induced osteoclastogenesis regulator 1)
- EVI2B (ecotropic viral integration site 2B)
- FADD (Fas associated via death domain)
- FES (FES proto-oncogene, tyrosine kinase)
- HAX1 (HCLS1 associated protein X-1)
- HCLS1 (hematopoietic cell-specific Lyn substrate 1)
- HLA-DRB1 (major histocompatibility complex, class II, DR beta 1)
- HSF1 (heat shock transcription factor 1)
- ID2 (inhibitor of DNA binding 2)
- IFNG (interferon gamma)
- IL12B (interleukin 12B)
- IL17A (interleukin 17A)
- IL23A (interleukin 23 subunit alpha)
- IL23R (interleukin 23 receptor)
- IL34 (interleukin 34)
- LEF1 (lymphoid enhancer binding factor 1)
- LIF (LIF interleukin 6 family cytokine)
- NEDD9 (neural precursor cell expressed, developmentally down-regulated 9)
- OCSTAMP (osteoclast stimulatory transmembrane protein)
- PF4 (platelet factor 4)
- POU4F1 (POU class 4 homeobox 1)
- POU4F2 (POU class 4 homeobox 2)
- PPP3CA (protein phosphatase 3 catalytic subunit alpha)
- PRKCA (protein kinase C alpha)
- RIPK1 (receptor interacting serine/threonine kinase 1)
- RPTOR (regulatory associated protein of MTOR complex 1)
- RUNX1 (RUNX family transcription factor 1)
- TESC (tescalcin)
- TM4SF19 (transmembrane 4 L six family member 19)
- TMEM64 (transmembrane protein 64)
- TNF (tumor necrosis factor)
- TNFRSF11A (TNF receptor superfamily member 11a)
- TNFSF11 (TNF superfamily member 11)
- TRAF6 (TNF receptor associated factor 6)
- ZFP36L1 (ZFP36 like 1 zinc finger CCCH-type)
